microRNA set: EIF4E3
Species: Homo sapiens
Database: miEAA, miRTarBase mature

microRNAs (7):
- hsa-miR-2909
- hsa-miR-6822-5p
- hsa-miR-3162-5p
- hsa-miR-5584-5p
- hsa-miR-34c-3p
- hsa-miR-6750-5p
- hsa-miR-9500
